Gene list: OSIMERTINIB
Species: Homo sapiens
Database: Enrichr library DGIdb Drug Targets 2024
Set type: protein targets of a drug or compound
Resource: https://dgidb.org/

Genes (12):
- EGFR (epidermal growth factor receptor)
- ALK (ALK receptor tyrosine kinase)
- KEAP1 (kelch like ECH associated protein 1)
- ROS1 (ROS proto-oncogene 1, receptor tyrosine kinase)
- NRAS (NRAS proto-oncogene, GTPase)
- CTNNB1 (catenin beta 1)
- BRAF (B-Raf proto-oncogene, serine/threonine kinase)
- ERBB2 (erb-b2 receptor tyrosine kinase 2)
- PTEN (phosphatase and tensin homolog)
- MET (MET proto-oncogene, receptor tyrosine kinase)
- PIK3CA (phosphatidylinositol-4,5-bisphosphate 3-kinase catalytic subunit alpha)
- TP53 (tumor protein p53)
